Organism: Homo sapiens
Source: Rat Genome Database disease ontology annotations
Evidence codes: ISO sequence orthology

Genes annotated directly (1):
- ABCB4 (ATP binding cassette subfamily B member 4): ISO PMID:17852852

Disease: chronic cholangitis
Identifier: DOID:9439
Parent terms: is a cholangitis
